type II interferon receptor activity (GO:0004906)
Mus musculus, miEAA, GO Annotations indirect mature

microRNAs (24):
- mmu-miR-105
- mmu-miR-129-1-3p
- mmu-miR-129-2-3p
- mmu-miR-149-5p
- mmu-miR-150-5p
- mmu-miR-193a-3p
- mmu-miR-193b-3p
- mmu-miR-290a-3p
- mmu-miR-290a-5p
- mmu-miR-292a-3p
- mmu-miR-292a-5p
- mmu-miR-3064-5p
- mmu-miR-3085-3p
- mmu-miR-3087-3p
- mmu-miR-30e-5p
- mmu-miR-3110-5p
- mmu-miR-3471
- mmu-miR-362-5p
- mmu-miR-376c-3p
- mmu-miR-380-3p
- mmu-miR-467a-5p
- mmu-miR-5125
- mmu-miR-5127
- mmu-miR-665-3p
